# Immunoglobulin deficiency

Organism: Homo sapiens
Source: DisGeNET, all sources
Class: Disease or Syndrome

Score below 0.1, mostly text-mined (8):
- CD40LG (CD40 ligand)
- ACP3 (acid phosphatase 3)
- AFP (alpha fetoprotein)
- BTK (Bruton tyrosine kinase)
- CD40 (CD40 molecule)
- IL5 (interleukin 5)
- NT5E (5'-nucleotidase ecto)
- RAI2 (retinoic acid induced 2)

UMLS: C0745242
